Disease: Neu-Laxova syndrome 2
Species: Saccharomyces cerevisiae S288C
Database: Alliance of Genome Resources disease annotations
Description: A serine deficiency that is characterized by multiple fatal malformations including ichthyosis, microcephaly, central nervous system abnormalities, limb deformities, intrauterine growth restriction, proptosis, anasarca, and micrognathia, and has material basis in autosomal recessive inheritance of mutation in the PSAT1 gene on chromosome 9q21.1, causing issues producing the amino acid serine.
Identifier: DOID:0080075
Parent terms: is a serine deficiency; is a Multiple Abnormalities
Evidence codes: IEA electronic annotation; ISS sequence or structural similarity

Associated genes (1):
- SER1 (O-phospho-L-serine:2-oxoglutarate transaminase): implicated, ISS based on PSAT1 (Hsa) PMID:37812589 | implicated via orthology, IEA based on PSAT1 (Hsa)
